Organism: Homo sapiens
Source: Enrichr library Rummagene signatures
Set type: gene sets mined from supplementary tables of open-access papers
Resource: https://rummagene.com/

Labelled up (111):
- ZP3 (zona pellucida glycoprotein 3)
- IL6 (interleukin 6)
- IL17RB (interleukin 17 receptor B)
- AGER (advanced glycosylation end-product specific receptor)
- CCL4 (C-C motif chemokine ligand 4)
- CCL7 (C-C motif chemokine ligand 7)
- FCER1A (Fc epsilon receptor Ia)
- TNFRSF11A (TNF receptor superfamily member 11a)
- CCL2 (C-C motif chemokine ligand 2)
- OSM (oncostatin M)
- CCR2 (C-C motif chemokine receptor 2)
- CCL11 (C-C motif chemokine ligand 11)
- NOD2 (nucleotide binding oligomerization domain containing 2)
- CCL13 (C-C motif chemokine ligand 13)
- FCER1G (Fc epsilon receptor Ig)
- CCL1 (C-C motif chemokine ligand 1)
- OSMR (oncostatin M receptor)
- ETS1 (ETS proto-oncogene 1, transcription factor)
- ADORA2B (adenosine A2b receptor)
- C3 (complement C3)
- TLR4 (toll like receptor 4)
- S100A9 (S100 calcium binding protein A9)
- CD47 (CD47 molecule)
- IL12B (interleukin 12B)
- IL17F (interleukin 17F)
- ADAM8 (ADAM metallopeptidase domain 8)
- GBP5 (guanylate binding protein 5)
- JAK2 (Janus kinase 2)
- VAMP7 (vesicle associated membrane protein 7)
- IL17RA (interleukin 17 receptor A)
- XCL2 (X-C motif chemokine ligand 2)
- CDK19 (cyclin dependent kinase 19)
- CCL4L2 (C-C motif chemokine ligand 4 like 2)
- IL23A (interleukin 23 subunit alpha)
- PIK3CG (phosphatidylinositol-4,5-bisphosphate 3-kinase catalytic subunit gamma)
- PTGER4 (prostaglandin E receptor 4)
- IDO1 (indoleamine 2,3-dioxygenase 1)
- TNFSF18 (TNF superfamily member 18)
- CCR7 (C-C motif chemokine receptor 7)
- S100A8 (S100 calcium binding protein A8)
- PDE2A (phosphodiesterase 2A)
- TNIP1 (TNFAIP3 interacting protein 1)
- CCL24 (C-C motif chemokine ligand 24)
- CLOCK (clock circadian regulator)
- CREB3L3 (cAMP responsive element binding protein 3 like 3)
- GPR42 (G protein-coupled receptor 42)
- IL2 (interleukin 2)
- CCL23 (C-C motif chemokine ligand 23)
- AGT (angiotensinogen)
- CCL4L1 (C-C motif chemokine ligand 4 like 1)
- MAPK13 (mitogen-activated protein kinase 13)
- CX3CL1 (C-X3-C motif chemokine ligand 1)
- TNF (tumor necrosis factor)
- CCL5 (C-C motif chemokine ligand 5)
- IL21 (interleukin 21)
- LBP (lipopolysaccharide binding protein)
- CCL3L3 (C-C motif chemokine ligand 3 like 3)
- IL17RC (interleukin 17 receptor C)
- CD6 (CD6 molecule)
- HYAL2 (hyaluronidase 2)
- IL6ST (interleukin 6 cytokine family signal transducer)
- SNX4 (sorting nexin 4)
- VAMP8 (vesicle associated membrane protein 8)
- TLR7 (toll like receptor 7)
- CCL8 (C-C motif chemokine ligand 8)
- SERPINE1 (serpin family E member 1)
- STAT5B (signal transducer and activator of transcription 5B)
- TNFSF4 (TNF superfamily member 4)
- IL17A (interleukin 17A)
- ITGA2 (integrin subunit alpha 2)
- AGTR1 (angiotensin II receptor type 1)
- PLA2G2A (phospholipase A2 group IIA)
- PTGER3 (prostaglandin E receptor 3)
- FABP4 (fatty acid binding protein 4)
- XCL1 (X-C motif chemokine ligand 1)
- CCL18 (C-C motif chemokine ligand 18)
- TNFRSF1A (TNF receptor superfamily member 1A)
- IL15 (interleukin 15)
- CCL3L1 (C-C motif chemokine ligand 3 like 1)
- NLRP12 (NLR family pyrin domain containing 12)
- TRPV4 (transient receptor potential cation channel subfamily V member 4)
- CNR1 (cannabinoid receptor 1)
- TAC1 (tachykinin precursor 1)
- TLR9 (toll like receptor 9)
- TNFSF11 (TNF superfamily member 11)
- NPY5R (neuropeptide Y receptor Y5)
- IL18 (interleukin 18)
- KLKB1 (kallikrein B1)
- LPL (lipoprotein lipase)
- IL33R (interleukin 33 receptor)
- FFAR2 (free fatty acid receptor 2)
- CCL26 (C-C motif chemokine ligand 26)
- TLR3 (toll like receptor 3)
- GPSM3 (G protein signaling modulator 3)
- CCL3 (C-C motif chemokine ligand 3)
- IL17B (interleukin 17B)
- GPRC5B (G protein-coupled receptor class C group 5 member B)
- PTGS2 (prostaglandin-endoperoxide synthase 2)
- LTA (lymphotoxin alpha)
- PLA2G4A (phospholipase A2 group IVA)
- WNT5A (Wnt family member 5A)
- TLR2 (toll like receptor 2)
- CCL15 (C-C motif chemokine ligand 15)
- CD28 (CD28 molecule)
- RPS19 (ribosomal protein S19)
- EDNRA (endothelin receptor type A)
- FFAR3 (free fatty acid receptor 3)
- IL33 (interleukin 33)
- F12 (coagulation factor XII)
- IL1B (interleukin 1 beta)
- PLA2G7 (phospholipase A2 group VII)

Set: PMC9019898-MOL2-16-1746-s004.xlsx-Sheet1-Inflammatory Response Up
Study: PMC9019898
